# CAOV-3

Organism: Homo sapiens
Source: Harmonizome dataset COSMIC Cell Line Gene Mutation Profiles
Set type: cell line
Association: gene-cell line associations by mutation of gene in cell line
Measurement: gene mutation by data aggregation

Genes (379):
PTPRM, NAALADL1, MEGF8, ARHGEF16, TCFL5, TAS2R31, ANKRD30A, NUMA1, SLC22A15, HOXB5, HEPHL1, PKDREJ, MGAM, CDH23, WASH3P, TXNDC11, GAD1, DNAH14, GPR156, ZNF486, SLAMF9, MAP4K5, MYCN, ERP27, USP16,
GTPBP1, WSB2, MSRA, SPRYD4, GPA33, OR10V1, CYP4F11, GTPBP3, CHD7, TET3, SMARCC2, OBSL1, PKHD1L1, SRGAP2, USP47, KANK2, ESR2, ADRA1B, TXK, FLG, RBM26, BRINP2, OTOF, WDFY4, SLC16A12,
KCNJ10, LBX1, BAHCC1, MCM8, GTF2IRD2, RPL10L, MAP3K15, ALPG, PC, TRH, KLF10, LAMB2, SMPD4, NEO1, AKAP3, KHSRP, CDC40, SPTBN1, AASS, BATF2, INPPL1, ZNF675, NLRP13, M6PR, TUBGCP2,
UQCRFS1, GJB4, HPN, AHR, ZDHHC11B, MUC12, ZNF846, SLC22A6, ATXN3, EFL1, CAP1, RNF32, OGDHL, CCDC15, IGF2R, KCNMA1, FRG1BP, ZFP36L2, TP53, PHGDH, PTGFRN, CD8A, DOCK3, RUSC2, OR4K15,
HSDL2, KRTAP10-2, FUZ, MYH4, TM2D1, MTMR11, KCNS2, NWD1, MUC17, GART, CR1, KLC1, SND1, NBPF10, HSBP1, NAPEPLD, TYW2, MED28, PDK1, PCNT, NLN, ZNF253, CSMD1, ALDH8A1, FZD8,
CEACAM1, PCDHGA1, CDHR1, SHANK2, PDILT, HIVEP3, DSCAM, ZZEF1, ANKRD26, HPS1, MCTP1, LRRC10, FRMPD2, CSH1, CHRNA6, SLF1, PAGE4, COL9A1, ART3, IL10RA, CDC25B, DNAJB14, GRIN3A, SMURF1, MT1E,
ATG2B, CKAP2L, HTR3E, STAC, RGR, PRMT8, AFDN, ALPK3, OCIAD1, ADAM23, AGTR2, SH3RF1, SIM2, DENND2C, NOTUM, TPGS2, ADAMTS15, MXD1, EXOC3, DUOX1, NEXMIF, NCOR1, ULK4, PTPRH, EFCAB7,
NLRP4, KIF3B, C3AR1, TFAP2D, EPPK1, KBTBD12, TRIOBP, FERMT3, FLNC, CTNNA2, KIDINS220, USP45, PASK, ANKRD24, ADAMTSL2, ARRDC1, BCORL1, NHSL1, USP32, PTPRG, KPNA6, LRRC66, ALMS1, SLC39A3, FMN2,
SLC20A2, FOXO4, SMG6, TBC1D17, HCN1, FAT1, CEP152, LSS, OR8H2, SLC39A12, MTDH, SERTAD2, SCTR, RHBDL1, NMRAL1, TAS2R8, HDHD5, FGL2, HNRNPH1, ABCF1, MADD, MPP4, SYNE2, ABCA8, IRF5,
TENM2, AMY2B, CLRN3, ITPRIP, EZR, GALNTL6, SLC22A10, TES, PPP1R1C, PGK2, TMEM132D, NAGA, NACA, SLCO3A1, RTKN, NEBL, FBXO41, FRYL, PLEC, SCML4, NMI, CNTNAP5, HP, PNPLA3, HYOU1,
PDE6B, NCAN, SEC22A, DCDC2C, PNISR, ZNF385B, ARAP3, ZP1, SMC1B, GPS1, RTL3, H2BC8, MOB2, EPHA5, CRISP1, KRTAP5-5, ZNF780B, CNTN3, MARF1, OR9G1, RNF123, ZNF223, LRRC61, UTP11, GALNT13,
OPN4, VPS41, SEMA3E, AHNAK2, CCDC121, DDX39A, RALGPS1, VPS13B, LRP2, EFCAB14, SERINC4, RGL4, OR2A7, WDR87, PCDHA12, BOD1L1, ANKRD34A, HSPA13, PKHD1, MRPL4, KPRP, CH25H, UBN2, TTLL4, MAGEC1,
SELENOF, POTEJ, STOML2, TSPEAR, POU3F1, ANKH, PRPF38B, OSBPL1A, MAP2K7, COPG1, PRDM15, CCDC9, KYAT3, EHBP1L1, CD300LD, SKIC3, RANBP2, P3H3, EPG5, EXD1, PLCZ1, PPAT, TDRD12, PRPF8, AKAP6,
KYNU, TTYH1, CDSN, GRID1, EGFR, KCNC1, MYH13, HOXB13, SLC3A1, GABPB2, ALDH18A1, TRPC4, BMS1, VWA5B1, MXRA5, UBE4B, CDC42BPB, PER1, LRP1B, PTPA, NOS3, RTCA, TESMIN, CACNB4, PTPN6,
ATIC, RUFY2, ATAD3B, ARMC5, EPHA10, TMEM63C, DNAH10, SETX, GRIN2B, TNRC6B, LYSMD1, DHX38, CIT, PLEKHG4, AHCTF1, GAB3, PLEKHG2, NYNRIN, SLC38A9, GABRR1, AEN, LIMCH1, RAB40A, INTS1, GP5,
COL10A1, BCLAF1, PLG, FOXC2
